positive regulation of mitotic actomyosin contractile ring assembly
Candidozyma auris, Gene Ontology annotations

Any process that activates or increases the frequency, rate or extent of mitotic actomyosin contractile ring assembly.

Identifier: GO:1903501
Synonyms: positive regulation of actomyosin contractile ring assembly involved in cytokinesis after mitosis; positive regulation of contractile ring assembly involved in mitotic cytokinesis; positive regulation of cytokinesis, actomyosin contractile ring assembly involved in mitotic cytokinesis; positive regulation of mitotic cytokinesis, actomyosin contractile ring assembly; up regulation of actomyosin contractile ring assembly involved in cytokinesis after mitosis; up regulation of contractile ring assembly involved in mitotic cytokinesis
Parent terms: is a positive regulation of mitotic cytokinetic process; is a regulation of mitotic actomyosin contractile ring assembly; is a positive regulation of cytokinesis, actomyosin contractile ring assembly
Regulates: positively regulates mitotic actomyosin contractile ring assembly
Aspect: biological process
Evidence codes: IEA electronic annotation

Genes annotated directly (1):
- B9J08_002829: acts upstream of or within, IEA
